Irf4 (interferon regulatory factor 4) (part 5 of 5)
Mus musculus, UniBind robust binding sites

Method: ChIP-seq peaks with a well-placed motif match, within 1000 bases of a transcription start site; from most of the collection's experiments

Genes with a site, most supported first, continued:
ENSMUSG00000096977 ENSMUSG00000111227 Gm10825 ENSMUSG00000097012 Snora33 Arg1 ENSMUSG00000112758 Tmem200a Gm18507 Ptprk Gm22811 Tpd52l1 Gm48045 Trappc3l Gm47508 Nt5dc1 Frk ENSMUSG00000111055 Slc60a2b ENSMUSG00000097890 Slc16a10 ENSMUSG00000111108 Smpd2 Ppil6 ENSMUSG00000111131
Sec63 Sobp 9030612E09Rik Gm48061 Gm5950 Gm48065 Prep Popdc3 Gm15934 Lilrb4a Gm20597 Gm47917 Gja1 Gm23223 Gm53043 Gm17148 ENSMUSG00000091184 ENSMUSG00000077090 Cdh23 Gm36750 Nodal Sar1a ENSMUSG00000112581 Neurog3 Gm48353
Pbld2 Atoh7 Arid5b Gnaz ENSMUSG00000082234 Zfp280b Pcnt Lss Pcbp3 ENSMUSG00000112773 Krtap10-35 Cstb Or10b1 Gm7842 ENSMUSG00000112674 Mier2 Hcn2 Prss57 Palm Gm48495 Prtn3 Cfd Tmem259 ENSMUSG00000095615 Gm15122
Adamtsl5 Oaz1 Mir1982 ENSMUSG00000083808 Creb3l3 Map2k2 ENSMUSG00000085779 Atcay Zfr2 Tjp3 ENSMUSG00000090230 Gipc3 Mfsd12 ENSMUSG00000076228 Gm47697 1700028I16Rik Chst11 Slc41a2 1500009L16Rik Gm37908 Ckap4 Gm25657 Abtb3 Pwp1 Gm16271
Igf1 Chpt1 Gm29807 Anks1b Elk3 Gm17745 Mir7688 Snrpf 4933408J17Rik Usp44 ENSMUSG00000087798 Gm48126 Tmcc3 Gm48689 5730420D15Rik Mrpl42 Gm24433 ENSMUSG00000112354 Gm6859 Gm15666 Ppfia2 Syt1 Nap1l1 Phlda1 Atxn7l3b
ENSMUSG00000097185 Cnot2 Gm31593 Gm32235 Gm47958 Llph Gm38289 Msrb3 ENSMUSG00000086522 Wif1 ENSMUSG00000112184 Sros1 Gm36208 ENSMUSG00000112208 Gm47972 Stac3 ENSMUSG00000093245 Mir677 Spryd4 Coq10a Rnf41 Gm26347 Smarcc2 Mir8105 Suox
Tmem198b Itga7 Gm25494 Neurod4 Sfi1 Pla2g3 Morc2a Tug1 4921536K21Rik Dusp18 ENSMUSG00000084170 Castor1 Gm11958 Mtmr3 Nipsnap1 Gm25142 Kremen1 Ddx56 Gm22123 Myo1g Tns3 Ddc Cnrip1 Cep68 Gm12052
Gm20456 Gm24917 Commd1b Sanbr Gm12064 Gm8098 ENSMUSG00000085772 Cpeb4 Gm12108 Rhbdf1 Mpg Sh3pxd2b Ubtd2 Efcab9 Kcnip1 Wwc1 Pttg1 Slu7 ENSMUSG00000045877 ENSMUSG00000082750 4930597A21Rik Gm37695 Nipal4 Dppa1 Timd4
Gm5431 Gm12187 Or2v1 Ifi47 ENSMUSG00000082116 Cnot6 ENSMUSG00000081934 Mrnip Gm26542 Gm12205 Skp1 Vdac1 Mir6920 ENSMUSG00000049427 Septin8 Il13 Rps2-ps4 P4ha2 Acsl6 Gm2a Glra1 Larp1 Zfp692 Or11l3 Zfp39
ENSMUSG00000086063 H2bc27 H3f4 ENSMUSG00000098502 Mir6921 Map2k3 Ulk2 Adora2b ENSMUSG00000085748 ENSMUSG00000085762 Tvp23b Hs3st3a1 Map2k4 C78197 Ntn1 Myh10 Arhgef15 Gm12306 Cntrob Trappc1 Kcnab3os Rnf227 Chd3 Mir467f Nlgn2
Mir6924 2810408A11Rik Ybx2 Asgr2 Pld2 ENSMUSG00000072768 Mink1 Camta2 Kif1c Inca1 Gm12320 ENSMUSG00000076232 ENSMUSG00000082983 C1qbp Nlrp1a 9230020A06Rik Gm23226 Spns2 Spns3 Camkk1 4732414G09Rik Cluh 1700016P03Rik Mir22 Rilp
Tlcd3a Efcab5 Coro6 Ankrd13b Abhd15 Pipox Sez6 ENSMUSG00000064540 Proca1 Spag5 Unc119 Nlk ENSMUSG00000055072 AU040972 Mir193a Rnf135 Ccl2 Ccl7 Ccl12 Ccl1 Ap2b1 Mmp28 Hnf1b Lhx1os Dhrs11
4930502E09Rik Bcas3 Gm22387 Gdpd1 Gm11479 Ska2 Prr11 Ppm1e ENSMUSG00000096205 ENSMUSG00000098943 ENSMUSG00000105025 Gm11489 ENSMUSG00000098925 ENSMUSG00000105115 ENSMUSG00000084796 Gm15892 Gm22534 ENSMUSG00000085798 Pctp Tom1l1 B230206L02Rik ENSMUSG00000089404 Samd14 Dlx4os Fam117a
Gm11521 Gm29202 Ube2z Hoxb7 Hoxb6 Hoxb4 Copz2 Mir152 Gm11532 Scrn2 Pcgf2 Spmap1 Snora21 Rpl23 Plxdc1 Erbb2 Gsdma2 ENSMUSG00000064491 Igfbp4 Krt24 P3h4 Hspb9 Hcrt Ezh1 Ramp2
Cntd1 ENSMUSG00000064702 Lsm12 Grn Gm11627 Gjc1 ENSMUSG00000085733 Myl4 ENSMUSG00000082706 Gm11622 Ern1 Gm11656 Sstr2 1700092K14Rik Cd300lb Cd300lf Trim80 Nup85 Gm25364 Smim5 Galk1 Unc13d Galr2 Rnf157 Sec14l1
Gm11729 Gm34418 ENSMUSG00000054418 Syngr2 Gm20708 Timp2 C1qtnf1 Cbx2 ENSMUSG00000086306 Tepsin Ndufaf8 0610009L18Rik Faap100 Gcgr ENSMUSG00000084983 Pycr1 Slc16a3 Rab40b Fn3krp Metrnl ENSMUSG00000118499 Dnmt3aos Gm48001 Efr3b Fkbp1b
Mfsd2b ENSMUSG00000112694 ENSMUSG00000098314 Gm17915 Trib2 ENSMUSG00000097580 ENSMUSG00000113930 Gm48605 Lpin1 Ntsr2 E2f6 Gm36495 Gm48290 Gm48398 Ywhaq Gm17746 Rnf144a Mir6538 Sh3yl1 Acp1 Prkar2b ENSMUSG00000112171 Gm48237 Bzw2 Lrrc72
Mir5099 Gm48181 Gm48182 Strn3 Ap4s1 ENSMUSG00000064489 Egln3 Gm24296 Ralgapa1 ENSMUSG00000046747 ENSMUSG00000092949 Gm24233 ENSMUSG00000113501 Rps29 ENSMUSG00000099021 ENSMUSG00000105788 ENSMUSG00000106279 Dnaaf2 Gm48695 ENSMUSG00000112950 Actr10 ENSMUSG00000113278 Gm47556 Mnat1 Gm48823
Hif1a Snapc1 Gm11042 ENSMUSG00000113031 Sgpp1 ENSMUSG00000112096 Sptb Gm48196 Plekhh1 Rdh11 ENSMUSG00000097729 Gm26796 Pcnx1 Dcaf4 Gm47748 Acot4 ENSMUSG00000113475 Pnma1 Ylpm1 ENSMUSG00000113249 Ift43 ENSMUSG00000091942 ENSMUSG00000088403 Cipc Ism2
Galc Gm47439 Gpr65 Gm47567 Ttc8 Kcnk13 Nrde2 Gm48585 Gm25801 Slc24a4 Prima1 Ppp4r4 Serpina3f Gm47648 Mir3069 4930465M20Rik Gm16596 Begain Gm27528 Meg3 Mir1906-1 ENSMUSG00000098617 Mir673 Gm19605 Zfyve21
Xrcc3 Tmem179 Adss1 Cep170b ENSMUSG00000097476 Pacs2 Crip2 Tmem121 ENSMUSG00000095210 ENSMUSG00000103271 Ighv9-2 Ighv14-4 Ighv9-4 Ighv8-1 ENSMUSG00000076677 Ighv10-3 ENSMUSG00000102888 ENSMUSG00000102656 ENSMUSG00000103873 Ighv1-58 Gm37511 Ighv8-9 ENSMUSG00000106325 ENSMUSG00000076731 Gm42990
Ighv1-82 Dync2i1 Ptprn2 Dnah11 Sp8 Gm48838 ENSMUSG00000114091 Dip2c Gm47884 Trgv7 Stard3nl Gm42683 Epdr1 Gpr141b ENSMUSG00000082396 Zkscan8 ENSMUSG00000105238 H3c11 H2bc22 H4c18 ENSMUSG00000106440 Mir1983 ENSMUSG00000105839 Gm11290 H2bc7
H2ac7 H4c4 Gm11338 H1f2 H3c3 ENSMUSG00000105874 2610307P16Rik Gm47259 ENSMUSG00000087276 1110046J04Rik Gm47065 Gm47076 ENSMUSG00000088573 Pxdc1 Ppp1r3g Gm26395 ENSMUSG00000100022 ENSMUSG00000114732 Ssr1 Dsp ENSMUSG00000103789 Slc35b3 ENSMUSG00000096932 Elovl2 Gm48570
ENSMUSG00000085759 Gm37698 Gm15809 Phactr1 Cd83 Gm34466 Gm47460 ENSMUSG00000113987 Kif13a ENSMUSG00000089131 Tpmt Kdm1b Rnf144b Phf2 ENSMUSG00000086889 Ninj1 Nxnl2 ENSMUSG00000113426 S1pr3 Gm32834 Shc3 ENSMUSG00000092648 ENSMUSG00000025867 ENSMUSG00000089341 Simc1
Uimc1 Dok3 Ddx41 ENSMUSG00000114633 Txndc15 Gm25148 ENSMUSG00000098328 Spock1 1700066J03Rik Golm1 Dapk1 ENSMUSG00000096212 ENSMUSG00000113626 ENSMUSG00000113887 Gm3604 ENSMUSG00000095876 Gm49359 Zfp934 Zfp1008 ENSMUSG00000095020 ENSMUSG00000102282 Gm47417 1810034E14Rik Cdk20 ENSMUSG00000113696
Gm31218 Gm4811 Zfp457 Zfp595 Gm17039 Gm28044 Zfp953 Zfp874a Gm38307 Zfp738 Krabd5 4930525G20Rik Srd5a1 Nsun2 Ube2ql1 D030007L05Rik ENSMUSG00000113909 Gm36607 Nkd2 Zfp72 ENSMUSG00000114366 3110006O06Rik ENSMUSG00000114522 ENSMUSG00000114372 Gm55122
Vcan Ankrd34b AW495222 Gm32351 Tbca Pde8b Sv2c ENSMUSG00000100475 Hmgcr Gcnt4 Gm47577 Arhgef28 Foxd1 Mccc2 Serf1 ENSMUSG00000097022 Kdg4 Cenph Gm47533 Htr1a ENSMUSG00000059877 Ercc8 Ndufaf2 Gm48533 Ankrd55
Mocs2 Gm47776 Gm29767 Gm17509 Hmgcs1 Anxa2r2 ENSMUSG00000072723 Gm26661 Dnase1l3 ENSMUSG00000089785 Ptprg Gm48603 Gm48857 Gm47794 Gm48321 Gm6773 Ube2e2 Gm21738 Nid2 D14Ertd670e Chchd1 ENSMUSG00000097577 Camk2g Gm30108 Plau
Dusp13b Gm18276 Gm47907 ENSMUSG00000114288 4933413J09Rik Appl1 Il17rd Hacl1 Btd Gm49387 Ogdhl Gm49037 Gm49202 Prxl2a Dydc1 Gm17173 Styx Gm48910 Samd4 ENSMUSG00000115410 Atg14 ENSMUSG00000115571 ENSMUSG00000021846 Gm37194 Ccnb1ip1
Osgep Apex1 Pnp2 Gm49038 Tmem253 Gm26328 Trav7-1 Gm30214 Trav14-1 Trav15-1-dv6-1 Trav15-2-dv6-2 Traj49 Traj24 Traj23 Traj17 Traj12 Traj5 Mmp14 Ajuba ENSMUSG00000064742 4931414P19Rik Mir686 Ppp1r3e Bcl2l2 Gm20521
Efs Gm49130 Ltb4r1 Adcy4 Mcpt8 Gzmc Gzmb Atp12a Il17d Xpo4 Gm26440 Gm20430 Sap18 Mir3077 Shisa2 Amer2 Tnfrsf19 ENSMUSG00000115627 Sacs 4930556J02Rik Defb47 Gm23629 Msra Fzd3 Gm48449
Ephx2 Adra1a R3hcc1 Chmp7 9930012K11Rik Slc39a14 Reep4 Fhip2b Gm4251 Cysltr2 Gm49170 Htr2a Rubcnl Gm48931 Ccdc122 Lacc1 Gm10132 Gm48959 Gm9748 Gm49062 Klf5 Klf12 Gm41231 Lmo7 ENSMUSG00000053821
ENSMUSG00000077661 Zic2 2610035F20Rik Gm54621 ENSMUSG00000077737 Gm10250 Dab2 Lifr Gm50456 Gm10389 Rai14 Npr3 Gm5144 ENSMUSG00000088803 1700047G03Rik Zfr Basp1 Mir7212 Ank Mir7117 ENSMUSG00000115161 Ankrd33b Gm49300 Gm49214 Matn2
Nipal2 ENSMUSG00000115811 Gm49282 Gm35167 Gm49090 Lrp12 Gm24751 Gm25093 Ccn3 Enpp2 ENSMUSG00000115062 Zfp572 Sqle Gm49498 Kcnq3 Gm27242 Ccn4 Gm17035 Peg13 ENSMUSG00000099958 Ptp4a3 Gm28069 Zfp41 Mafa Naprt
Zfp623 Zfp707 ENSMUSG00000116120 Nrbp2 Grina Mir6953 Scrt1 Gm49413 Zftraf1 Csf2rb Gm26329 C1qtnf6 ENSMUSG00000068226 Card10 H1f0 Gm49544 Galr3 Gm10863 Kdelr3 Cby1 ENSMUSG00000064409 Dnal4 Nptxr Cbx7 Pdgfb
Snord83b ENSMUSG00000088219 Atf4 Sgsm3 Shisa8 Septin3 Pheta2 n-R5s41 Arfgap3 ENSMUSG00000116491 Atxn10 Wnt7b Pkdrej Ttc38 Celsr1 Cerk ENSMUSG00000086424 Gm22818 Panx2 Trabd 1810021B22Rik Plxnb2 Alg10 Mir7648 Slc2a13
Yaf2 ENSMUSG00000095638 Spmip11 Fkbp11 Gm49437 ENSMUSG00000116506 Gm17058 Gm49474 Slc11a2 Pou6f1 Gm49492 1110013H19Rik Dazap2 ENSMUSG00000097093 Acvr1b Tamalin Gm49501 Soat2 Slc61a1 Nckap1l Gm49509 ENSMUSG00000080485 Gm15539 ENSMUSG00000083579 Glis2
Pam16 Nmral1 Septin12 Ppl Nagpa Gm41414 Tekt5 Prm3 Prm1 Gm26822 Rmi2 1700003L19Rik Gm25276 Bfar Pphln1-ps1 A930007A09Rik Gm15950 Gm7748 Gm18334 Pkp2 Smpd4 Ca15 Ess2 Dgcr6 ENSMUSG00000087556
Txnrd2 Iglj3 Iglj3p Iglc2 Iglj2 Cyp2ab1 Abcc5 ENSMUSG00000116922 Ephb3 Gm49607 Gm5962 Gm15651 Gm24201 Snord2 Gm26447 Gm24616 Gm6630 Bcl6 Gm37419 Gm32312 Gm32679 Gm1968 4632428C04Rik 9030404E10Rik Tnk2os
Pdia5 Mix23 ENSMUSG00000079595 Gm49652 Fbxo40 ENSMUSG00000095395 ENSMUSG00000105863 Gramd1c Cd200r4 Cd200l1 Plcxd2 Gm22576 ENSMUSG00000087066 ENSMUSG00000097876 Ftdc2 Gpr15 Gm15555 Cxadr Ncam2 Rwdd2b ENSMUSG00000116885 Gm49708 Gm49709 ENSMUSG00000116582 Urb1
Eva1c ENSMUSG00000083226 Gm49727 Paxbp1 Mir6367 Fam243 Rcan1 ENSMUSG00000051297 Gm49722 1700029J03Rik Sim2 Pigp Ttc3 ENSMUSG00000116822 Erg Ets2 Pcp4 ENSMUSG00000116929 Gm49792 4930517M08Rik Dynlt1c Dynlt1f Pde10a Acat2 Sod2
Afdn Tcte2 Gm49936 Gm7177 ENSMUSG00000116940 Rgmb Zfp960 Vmn2r96 Zfp820 Zfp947 Zfp994 Gm7072 Zfp213 Bicdl2 Paqr4 Flywch2 Gm15947 Tedc2 Mir6965 Ccnf Ndufb10 Meiob Ube2i Sox8 Cerox1
Lmf1 Gm50367 Mcrip2 Zbtb9 Gm50253 Uqcc2 Gm10505 Grm4 Fance Tead3 1700030A11Rik ENSMUSG00000117007 Cdkn1a ENSMUSG00000117050 Rnf8 ENSMUSG00000098374 ENSMUSG00000117376 Mdga1 Gm50017 Glo1 ENSMUSG00000118119 Ubash3a ENSMUSG00000088406 Ephx3 ENSMUSG00000116414
Cyp4f17 Zfp799 Zfp81 Angptl4 H2-Aa Btnl1 Tsbp1 Btnl7-ps 1110038B12Rik Gm25744 Gm23442 Gm17705 Gm25128 H2-Q2 ENSMUSG00000093516 Cchcr1 Tcf19 Vars2 Ddr1 Ier3 ENSMUSG00000092289 ENSMUSG00000092366 H2-T5 Gm20478 ENSMUSG00000092374
ENSMUSG00000092612 Gabbr1 9130008F23Rik Adgrf1 Slc25a27 Cyp39a1 Rcan2 Hsp90ab1 Slc29a1 Mrpl14 Tmem63b 1600014C23Rik Rsph9 Polr1c Yipf3 Tjap1 Cul7 Trerf1 AI661453 Cimip3 Gm21981 Mdfi Gm49947 Kif6 ENSMUSG00000117009
Dazl Gm20098 Gm5094 Efhb Ubxn6 Ptprs Rpl36 Dennd1c Trip10 Man2a1 Tmem232 Gm49871 Mtcl1 Gm49937 Akain1 ENSMUSG00000096988 Gm20703 Gm9320 Myom1 Emilin2 Gm49923 Gm31328 Gm31645 Prkd3 Qpct
Gm37555 Gm49985 Atl2 Gm23125 Arhgef33 Gm10190 ENSMUSG00000117375 Map4k3 ENSMUSG00000054957 Pkdcc Kcng3 Gm19696 Gm24492 Thada Gm18832 Gm29168 0610012D04Rik Gm30794 ENSMUSG00000117361 Gm50040 Nrxn1 Gm50024 Kif5b ENSMUSG00000117519 Mpp7
Ttc39c Gm50063 ENSMUSG00000117573 Ss18 Garem1 4930426D05Rik Mir6360 Gm49980 Sft2d3 Bin1 ENSMUSG00000097413 Epb41l4a Cdc23 Cdc25c ENSMUSG00000097755 Reep2 Hspa9 Snhg4 Mzb1 Ube2d2a Nrg2 Pfdn1 Pcdhga5 Gm29994 Pcdh12
ENSMUSG00000099488 Rps19-ps13 Ccdc112 1700044K03Rik Gm41724 Snx24 Gm50361 Gm37828 Gm50385 Gm18087 Megf10 Chsy3 Ndst1 ENSMUSG00000080779 Arsi Csf1r Slc26a2 ENSMUSG00000093026 Mir378a Arhgef37 Mir145a Pcyox1l Spink10 ENSMUSG00000118101 Gm22567
Gm50118 Lman1 Ccbe1 Gm15958 Gnal Afg3l2 Prelid3a 4930546C10Rik Rab27b ENSMUSG00000065922 Dym Smad7 Gm20544 Atp5f1a F830208F22Rik Rbfa ENSMUSG00000097593 Tshz1 Gm50386 Rttn Mir6359 Dok6 Tesmin Gm23940 Lrp5
Gstp3 Ppp1ca Ssh3 Grk2 Rhod A930001C03Rik Syt12 Dpp3 B4gat1 Gm50388 Ctsw Fam89b Tigd3 Cdc42ep2 Tm7sf2 Rps6ka4 Kcnk4 Gpr137 Bad Rcor2 Plaat3 Lgals12 ENSMUSG00000118280 Gm24452 Ganab
Ahnak Fth1 Fads1 Syt7 Lrrc10b Pepf Tmem132a Tmem109 Ms4a6c ENSMUSG00000100529 ENSMUSG00000088598 ENSMUSG00000108947 Gm45115 Gm45116 Dtx4 ENSMUSG00000084675 Gnaq Gna14 ENSMUSG00000118126 Trpm6 Anxa1 ENSMUSG00000118047 Gm41821 Gm18380 Gm50121
D930032P07Rik Gm9895 Trpd52l3 Uhrf2 ENSMUSG00000058816 Papss2 Ankrd22 Acta2 Ch25h Gm26902 Rpl10-ps6 Hhex Gm38345 ENSMUSG00000089397 Gm16027 Gm50132 Frat2 Zdhhc16 Exosc1 Marveld1 Gm50323 Gm6951 Scd2 Scd4 Lzts2
Lbx1 Gm50196 Armh3 Slc68a1 Sufu Ina Gm26085 Trub1 ENSMUSG00000117871 Gm50440 ENSMUSG00000053117 Gm28351 ENSMUSG00000117790 Prdx3 Rpp38 Acbd7 Suv39h2 Gm13185 Ccdc3 Sec61a2 ENSMUSG00000085818 Proser2 ENSMUSG00000075534 Gm13293 Itga8
Gm37255 Gm37811 Gm37126 Gm37894 Mir511 Gm37437 Rnf208 Entpd2 Npdc1 Paxx ENSMUSG00000083043 Rabl6 Gpsm1 Gm13563 Egfl7 Gm20532 Snora43 Surf4 Stkld1 Cacfd1 Olfm1 Ak8 Spaca9 Barhl1 ENSMUSG00000048316
ENSMUSG00000039798 Endog Sh3glb2 Cstad ENSMUSG00000075416 Ncs1 Ass1 Bbln Eng Snora65 Slc2a8 Angptl2 Ralgps1 Lmx1b Mvb12b Rab14 Dab2ip Lhx6 Ptgs1 Pdcl Gm25081 Nek6 Mir181a-2 Mir181b-2 Wdr38
ENSMUSG00000085755 Gm13452 Rif1 Rprm Acvr1c Acvr1 Upp2 ENSMUSG00000087794 Galnt3 Gm28638 Stk39 Bbs5 Cybrd1 Dync1i2 Chrna1os Chn1 Hoxd13 Hoxd8 ENSMUSG00000052371 Haglr Ttn Ppp1r1c Pde1a Nckap1 Nup35
Gm13686 Zswim2 Ypel4 Rtn4rl2 Slc43a3 Gm13712 Or4c123 Or4c35 ENSMUSG00000085471 Nup160 Mir1955 Tspan18 Accs Gm10801 Rag1 Traf6 Slc1a2 Apip Pdhx Cd59b Gm13870 Lgr4 Nutm1 Nop10 Slc12a6
Katnbl1 Pak6 Chst14 Dnajc17 Zfyve19 Pla2g4e ENSMUSG00000087555 Vps39 Snap23 Stard9 Tmem62 Trp53bp1 Frmd5 Duoxa2 Duox2 Dut Slc27a2 Kcnip3 Mertk ENSMUSG00000085485 Sirpa Ddrgk1 Dnaaf9 Atrn ENSMUSG00000085566
5330413P13Rik Chgb Lrrn4 ENSMUSG00000086650 Bmp2 Gm14210 Gm26227 Jag1 Kif16b Ovol2 ENSMUSG00000084837 ENSMUSG00000082313 Rbbp9 Insm1 Pax1 Sstr4 Gm14119 Cst3 Cst7 Acss1 Gins1 Snph Slc52a3 Ttll9 Pdrg1
Xkr7 Tspyl3 Efcab8 Cbfa2t2 Necab3 Rpl5-ps2 ENSMUSG00000084897 Ahcy ENSMUSG00000109877 Trp53inp2 Myh7b Mmp24 Norad ENSMUSG00000080880 Gm25129 Chd6 Gm45447 Sgk2 Gm11454 Pltp Slc12a5 Slc35h1 Ocstamp Gm11461 ENSMUSG00000084816
Sulf2 ENSMUSG00000093063 ENSMUSG00000077698 ENSMUSG00000083436 Gm14291 ENSMUSG00000083661 B4galt5 ENSMUSG00000085914 Gm14235 Sall4 Gm14261 ENSMUSG00000080415 Bcas1os2 Mc3r Aurka Cstf1 Tfap2c Gm20490 Vapb Npepl1 Nelfcd Zfp971 Mtg2 Hrh3 Lama5
Mir124a-3 Zbtb46 Abhd16b Uckl1 Zfp512b Pcmtd2 Zc2hc1a Fabp9 Gm37389 Slc10a5 Gm38303 Zfand1 E2f5 Dnajc5b Crh Gyg1 Gm33051 Actrt3 Zfp639 Ccdc39 Zfp267 ENSMUSG00000054779 Gm7815 Slc25a31 Pcdh18
ENSMUSG00000103012 Rab33b Gm38160 Gm38334 ENSMUSG00000102510 Cog6 Lhfpl6 Gm42901 1700007F19Rik ENSMUSG00000104586 Erich6 Gm37488 Lekr1 Gm37776 Gm37131 Lxn Schip1 Gm25846 Gm37685 ENSMUSG00000077487 Fnip2 4930589L23Rik Plrg1 Tmem154 Mab21l2
Ntrk1 Hdgf ENSMUSG00000092876 Mir3093 Gm3764 Mir9-1 Rhbg Sema4a Lmna Rit1 Gm17146 Syt11 ENSMUSG00000078684 Gon4l Gm43713 Hcn3 Entrep3 Krtcap2 Trim46 Dpm3 ENSMUSG00000086389 ENSMUSG00000097004 Gm24046 ENSMUSG00000105082 S100a4
Cgn Sema6c Gm43436 Gm26361 ENSMUSG00000093507 H3c13 Gm21960 Ankrd34a Lix1l Notch2 Gm42819 Phgdh Igsf3 Gm42939 ENSMUSG00000085754 Gm43581 ENSMUSG00000089999 Inka2 Atp5pb Gm42890 Chil5 Gm35507 Gm12524 Amigo1 ENSMUSG00000105509
1700061I17Rik Dpyd ENSMUSG00000084674 4930432M17Rik Gm42994 Gm43288 Gm22713 Gm43006 Neurog2 Pitx2 Gm43522 ENSMUSG00000088522 Gm43350 ENSMUSG00000106095 Hadh Cxxc4 Slc9b2 Gm9408 Ddit4l Dnajb14 1110002E22Rik 4930579F01Rik 0610031O16Rik Adh5 ENSMUSG00000086123
ENSMUSG00000105671 Gm43614 Gm38006 Znhit6 Ccn1 ENSMUSG00000097183 Mcoln3 Spata1 Gng5 Gm43573 Gipc2 ENSMUSG00000097293 Gm43833 Msh4 Gm24494 Gm37324 ENSMUSG00000083186 Ubxn2b Tox Trp53inp1 Rbm12b2 Rbm12b1 Osgin2 Gm37355 Mmp16
Rmdn1 Ggh Ndufaf4 Manea Gm11929 Bach2os Ube2j1 4933421O10Rik Pm20d2 Cnr1 Dctn3 Sigmar1 Galt Fancg ENSMUSG00000087142 Npr2 ENSMUSG00000092675 Melk Pax5 ENSMUSG00000093185 Shb Aldh1b1 Tmod1 Xpa Nans
Gm568 ENSMUSG00000098518 Nr4a3 Zfp189 Mrpl50 Tal2 ENSMUSG00000082111 Elp1 Abitram Gng10 Ugcg Mup-ps18 Hdhd3 Pole3 4933430I17Rik Gm11209 Gm24117 Col27a1 Orm1 Kdm4c ENSMUSG00000085482 ENSMUSG00000087540 Hacd4 Klhl9 Gm26566
ENSMUSG00000094498 Gm13283 Gm49890 Cdkn2a Fggy Cyp2j6 Cyp2j9 ENSMUSG00000085710 Foxd3 ENSMUSG00000092763 Raver2 E130102H24Rik Dynlt5 Gm44037 Bsnd Pars2 Acot11 Gm12746 Glis1 ENSMUSG00000092723 Zyg11b Gm12749 Skint1 Gm12951 Ccdc17
C530005A16Rik Gm25137 ENSMUSG00000083446 Eri3 Slc6a9 Dph2 Ptprf Gm12858 Gm12864 Svbp Rlf ENSMUSG00000087307 Ndufs5 Pou3f1 ENSMUSG00000098760 2610028E06Rik Lsm10 Ago1 Gm12940 Trim62 Gm15906 Nhsl3 Iqcc Fabp3 ENSMUSG00000073752
Matn1 Mecr ENSMUSG00000084869 ENSMUSG00000083368 Oprd1 Snora44 ENSMUSG00000064949 ENSMUSG00000080615 Gm17300 Ptafr Xkr8 Smpdl3b ENSMUSG00000087911 Sfn Zdhhc18 Mir7227 Gm29942 Hmgn2 Stmn1 ENSMUSG00000092812 Paqr7 Ldlrap1 Tmem50a ENSMUSG00000087270 Myom3
Gm13006 Cnr2 Hmgcl Gale Tcea3 Sh2d5 ENSMUSG00000092909 Gm52956 Arhgef10l 4930515B02Rik Cplane2 ENSMUSG00000103366 Hspb7 Tmem82 ENSMUSG00000085922 Tmem51 Tmem51os1 Gm13062 Fbxo44 Fbxo2 Disp3 Casz1 ENSMUSG00000084807 Gm13065 Slc45a1
Errfi1 1700045H11Rik Uts2 Per3 Tnfrsf25 Hes2 ENSMUSG00000081544 Rnf207 Nphp4 Megf6 Plch2 Gnb1 Tmem240 1500002C15Rik Mxra8os Dvl1 C1qtnf12 Gatad1 Akap9 Mterf1b Cdk14 Abcb1b Gm5106 Gm6586 Gm17091
Sema3c Fgl2 Gm15421 5031425E22Rik Rint1 Nup42 Kcnh2 Prkag2os1 Xrcc2 Actr3b Insig1 Ube3c Gm42450 Kcnk3 Dpysl5 Emilin1 Eif2b4 Snx17 Gm43660 Gm43809 Gm10463 ENSMUSG00000081618 Nat8l Gm43459 Rgs12
Gm43791 Lrpap1 Afap1 Sorcs2 Gm26647 Nsg1 Gm42555 Fgfbp1 ENSMUSG00000105519 Gm42982 D5Ertd615e 4930405L22Rik ENSMUSG00000029089 Gm43176 8030423F21Rik Sel1l3 ENSMUSG00000088646 Gm43837 Mir574 Wdr19 ENSMUSG00000089337 Gm42645 Gm42646 Gm43769 Nsun7
ENSMUSG00000084544 Gm43281 Shisa3 ENSMUSG00000106947 ENSMUSG00000106837 Gnpda2 Zar1 Nipal1 Gm42571 Lrrc66 Gsx2 Pdgfra Gm18345 Kit ENSMUSG00000107061 ENSMUSG00000107232 Hmgn2-ps1 Cxcl5 Cxcl2 Btc Gm6450 Sowahb Septin11 Gm43173 Gm43148
Gm19620 Gpat3 ENSMUSG00000087611 Ptpn13 1700016H13Rik Spp1 Gm42793 Zfp951 Gm43302 Gbp6 ENSMUSG00000085771 Zfp326 ENSMUSG00000099061 Gm29464 Btbd8 Glmn Rpap2 A930041C12Rik Gm9850 ENSMUSG00000072769 Dgkq Crlf2 Gm15446 Gtpbp6 Gm42778
Gm43246 Lhfpl7 1700069L16Rik Ssh1 4933424N20Rik BC051077 Ksr2 Tesc Gm42545 Fbxw8 Hrk Gm43051 Tbx3 ENSMUSG00000086847 Dtx1 Erp29 Mapkapk5 Adam1a Gm42878 Aldh2 Gm42879 Acad12 ENSMUSG00000104872 Pptc7 Gm22965
Gm44574 Mlxip Gm43813 Gm43797 Pitpnm2 Tmed2 Gm42838 ENSMUSG00000104932 Stx2 Nipsnap2 Nupr2 Gtf2ird1 Gm42882 Gm42885 Limk1 Pom121 Hip1 Gm43091 Tmem120a ENSMUSG00000106190 Gm43012 Ephb4 Actl6b Pcolce Irs3
Sp110-ps2 Pilrb2 Gm43495 Pdgfa Sun1 Chlsn Gna12 ENSMUSG00000097559 Gm43378 Gm43398 Kdelr2 Gm20635 Gm42502 Bri3 Trrap Cdk8 Gsx1 Flt3 Gm26597 ENSMUSG00000106956 2210417A02Rik 8430423G03Rik ENSMUSG00000107271 Gm20488 B3glct
Fry Gm52977 Stard13 Gm43196 Gng11 Slc25a13 Ica1 Coxfa4 Gpr85 Cav2 ENSMUSG00000085264 Gm43533 Wnt16 Ndufa5 Asb15 Arf5 Garin1a Flnc Mir182 Rncr4 Ube2h 1700095J07Rik ENSMUSG00000087846 1700012C14Rik Copg2
ENSMUSG00000085321 Gm7492 D630045J12Rik Zc3hav1l Klrg2 Kdm7a Gm49041 Gm38294 ENSMUSG00000102622 Trbv10 Trbv12-1 Trbv18 Trbv24 Trbv29 Trbj2-2 Trbj2-3 Sofu1 Epha1 Cntnap2 Gm44141 ENSMUSG00000093085 Zfp862-ps ENSMUSG00000107488 ENSMUSG00000099068 ENSMUSG00000086427
ENSMUSG00000098683 ENSMUSG00000102373 Hottip ENSMUSG00000099173 ENSMUSG00000099229 Gm15054 Gm24355 Gm15573 Mturn Gm28402 Gm44185 Ggct Mindy4 Vmn1r18 Gm43905 Ndnf Prdm5 ENSMUSG00000085689 ENSMUSG00000104819 Igkv1-135 Igkv1-133 Igkv1-131 Igkv9-119 ENSMUSG00000106480 Igkv1-110
Igkv15-103 Igkv4-73 Igkv4-51 Igkv12-41 Igkv12-40 Igkv5-39 Igkv8-27 Igkv6-25 Igkv8-18 Igkv8-16 Igkv6-14 Gm8872 Gm42720 Rpl34-ps1 Gm44427 Cd8a Gm44130 Gm44186 Gm26628 Tmem150a Rnf181 Sh2d6 Gm18402 Mrpl19 Gm17034
Gm32591 Dok1 Gm21284 Vax2os Zfp638 Cyp26b1 ENSMUSG00000072950 Egr4 Nat8f4 Tgfa A430078I02Rik Snrnp27 Nfu1 H1f10 Gm5577 ENSMUSG00000106591 Kbtbd12 Mcm2 Slc41a3 Nup210 Fgd5 Mrps25 Suclg2 ENSMUSG00000107558 Gm18422
Rybp Gm23234 1700049E22Rik Gxylt2 Ppp4r2 Gm44439 ENSMUSG00000098674 ENSMUSG00000107751 Rad18 Mtmr14 Gm43928 Jagn1 Creld1 Gm26982 Gm44053 ENSMUSG00000089134 Gm17482 ENSMUSG00000092625 Rassf4 Zfp637 Zfp9 Dcp1b Bid Slc6a12 Iqsec3
Gm16557 Foxj2 Gm26826 C1rb Eno2 Spsb2 ENSMUSG00000055818 Pianp Lpar5 Mir8113 Cd27 Ltbr ENSMUSG00000101191 Gm29788 Akap3 Gm38404 Gm42738 ENSMUSG00000056771 Tead4 Gm44190 Gm44371 Clec2g Gm44251 Klrc1 Klra17
ENSMUSG00000098115 ENSMUSG00000108065 ENSMUSG00000107557 Gm43982 Gm17089 4933406J09Rik Mansc1 Smco3 Gm44069 Mgst1 Plekha5 Gm15687 Sspn Bmal2 Rep15 Gm17216 Gm25539 Bicd1 Gm5340 Myadm Lair1 Rdh13 Gm15873 Gm24537 Cox6b2
Tmem238 Sbk2 Ccdc106 Gm15510 U2af2 Rasl2-9 Zfp667 Zfp773 Zfp418 Zfp772 ENSMUSG00000098900 ENSMUSG00000110105 Zik1 Zfp551 C5ar2 Gm29443 Gm44589 Gng8 Ptgir Psg19 Pglyrp1 Gpr4 Klc3 ENSMUSG00000090075 Gm44651
Zfp111 Pinlyp Gm4598 Erfl Grik5 Erf Snrpa Actmap ENSMUSG00000087371 Hipk4 ENSMUSG00000108592 Map3k10 Zfp607a Gm26891 Dyrk1b Eid2 Gm26604 Ppp1r14a Gm17199 ENSMUSG00000063623 Gm26920 Gm26810 Clip3 Alkbh6 ENSMUSG00000109049
Aplp1 Hspb6 Upk1a Rbm42 Ffar2 Usf2 Gm17077 Fxyd7 Lgi4 Gm12774 Kctd15 Gm45096 Gm35611 Rhpn2 Zfp507 E130304I02Rik 2610021A01Rik Nkg7 Zfp819 2310002F09Rik Klk1b16 Gm45122 Gm44646 Kcnc3 ENSMUSG00000109491
Mir150 ENSMUSG00000110279 Snord35b Kash5 Lin7b Kcna7 Dhdh Fut2b Sack1e Kcnj11 ENSMUSG00000110060 ENSMUSG00000109624 Tmem86a Gm45474 ENSMUSG00000109203 Nav2 Htatip2 Gm7336 Siglech Tubgcp5 Gm44509 ENSMUSG00000096189 Mkrn3 Trpm1 Fan1
Gm44752 Asb7 Lins1 ENSMUSG00000109329 Synm Gm45102 Igf1r Rgma A730056A06Rik St8sia2 Agbl1 Gm44815 Mfge8 Abhd2 ENSMUSG00000108387 ENSMUSG00000108616 Kif7 Mesp1 Gm44949 Idh2 ENSMUSG00000108757 Gm15880 Crtc3 Gm44967 Ndufs6b
Gm44919 A530021J07Rik Cemip ENSMUSG00000109341 Gm44704 Fzd4 Dlg2 Tenm4 Gm15416 Kctd14 Gm44590 Capn5 Acer3 ENSMUSG00000109149 Uvrag Gm45185 Map6 Gm26705 ENSMUSG00000097974 Gm44551 Gm19182 Neu3 Xrra1 Spcs2 Chrdl2
Plekhb1 Gm45209 Mir3102 Gm44545 P2ry6 P2ry2 Folr2 Chrna10 Or52b4i Gm45527 Or52a5 Or52d1 Or52n4 Gm45885 Apbb1 Lmo1 Trim66 Dennd5a Usp47 Parva Bmal1 Spon1 Calca Insc A730082K24Rik
ENSMUSG00000030664 Gm45153 Gm45236 Ldaf1 Pdzd9 ENSMUSG00000108935 1700025J12Rik 4933432K03Rik Gga2 Rbbp6 ENSMUSG00000108452 Arhgap17 Gm44703 Nupr1 Zfp771 ENSMUSG00000090460 Gm44759 Fbxl19 Bckdk ENSMUSG00000108437 ENSMUSG00000084964 Mcmbp Btbd16 ENSMUSG00000050189 Gm10584
Gm16764 Mgmt Gm45682 Bnip3 ENSMUSG00000110115 Msx3 Fuom Echs1 Paox Or6f2 Or12j5 Ifitm2 Gm45717 B4galnt4 Taldo1 Pnpla2 Brsk2 Krtap5-25 ENSMUSG00000109936 Ascl2 Phlda2 Mrgpre Cttn Ccnd1 Insr
Stxbp2 Fcor Gm39121 Gm36956 ENSMUSG00000109056 Abhd13 ENSMUSG00000109291 Irs2 Spaca7b ENSMUSG00000031510 Adprhl1 Rasa3 Tdrp Gm37844 BB014433 Spag11a 2610005L07Rik Thsd1 Polb Fgfr1 Gm45411 Rnf170 Hook3 Gm45692 ENSMUSG00000087981
2310008N11Rik ENSMUSG00000110345 Gm45371 Gm45266 Rab11fip1 ENSMUSG00000083588 Gm45350 Gm8291 AI429214 Adam20 Slc7a2 Pcm1 Dctd Aga Neil3 Vegfc Glra3 Sap30 Mfap3l ENSMUSG00000109930 Cbr4 Cpe Klhl2 Sh2d4a Gm15656
Csgalnact1 Lzts1 Gm25661 Gm20422 Gmip Pbx4 Slc25a42 Upf1 Klhl26 ENSMUSG00000110052 Fkbp8 Isyna1 Lrrc25 Mir7240 Slc5a5 Rpl18a Map1s Aprt-ps Nr2f6 Slc27a1 Niban3 B3gnt3 Fcho1 Or2z9 ENSMUSG00000088460
Eps15l1 Gm45779 ENSMUSG00000083922 Nwd1 Large1 Tom1 Gm45822 Mcm5 Rasd2 Mmaa ENSMUSG00000097174 Gm8077 Gm9725 ENSMUSG00000090584 Scoc Adgrl1 1700067K01Rik Gm37352 Ier2 Syce2 Gcdh Fbxw9 A230103J11Rik Man2b1 ENSMUSG00000089213
ENSMUSG00000110386 Gm22305 Gm27168 Zfp423 Snx20 Aktip Irx3 ENSMUSG00000046413 Amfr Mt3 Mt2 Gm45774 ENSMUSG00000110710 Gm15889 Pllp Gm7418 Mmp15 Csnk2a2 Gm31518 ENSMUSG00000110661 Slc38a7 Gm22148 Enkd1 4933405L10Rik Nrn1l
Dus2 Pla2g15 Slc7a6 Nqo1 Gm45900 Fcsk Aars1 ENSMUSG00000084808 Mir7076 Tmem170 Cmc2 Cenpn Pkd1l2 Cmip Osgin1 Necab2 Gins2 ENSMUSG00000097773 Irf8 Gm28324 Gm26784 Slc7a5 ENSMUSG00000074052 Banp ENSMUSG00000091952
Zfpm1 Trappc2l Galns Gm10612 Gm45894 Fanca Spire2 Abcb10 Mir1967 ENSMUSG00000089745 Gm9172 Gm26397 Nrp1 Mir1903 Zfp1006 Arhgap42 Phxr4 Amotl1 ENSMUSG00000059658 Gm16302 Izumo1r Gm22658 Med17 Gm22620 Gm24357
Gm22579 Gm5119 Slc36a4 Or7e176 Zfp266 Gm24067 Icam4 Mir1900 Gm47079 ENSMUSG00000097439 Kank2 Dock6 Rab3d 1810064F22Rik ENSMUSG00000110759 Gm48652 Bbs9 Gm48272 Gm39317 Gm38292 Gm37082 Zfp202 Gramd1b ENSMUSG00000111504 ENSMUSG00000064791
Gm48611 Gm48814 ENSMUSG00000111511 Gm36435 ENSMUSG00000093745 Gm36855 Gm23326 Rnf26 Gm26737 Gm49380 Gm47255 ENSMUSG00000110972 Gm47205 ENSMUSG00000111082 Bace1 4931429L15Rik Htr3b Tmprss5 Ttc12 Layn Arhgap20 Rdx Dmxl2 Idh3a Skic8
Isl2 Gm17226 Prmt2ip Scamp5 Rpp25 Ccdc33 Cd276 Gramd2a Lrrc49 Uaca Gm5122 Anp32a ENSMUSG00000094201 2300009A05Rik Gm16759 Smad3 Smad6 Gm48855 Map2k1 Igdcc4 Igdcc3 Kbtbd13 Gm16073 Dapk2 Fbxl22
BC050972 Lactb Mir3109 ENSMUSG00000086399 Gm10642 Aqp9 Mns1 Prtg Gnb5 ENSMUSG00000111348 Leo1 ENSMUSG00000109032 Tmod2 ENSMUSG00000103794 Gm47818 Cgas Mto1 Gm17324 ENSMUSG00000099266 Gm35548 ENSMUSG00000056031 ENSMUSG00000094179 ENSMUSG00000094263 Snhg5 Zfp949
Mthfs 4930524O08Rik Gm17944 Gm29139 Plscr4 Gm16127 Gm38375 Gk5 Gm37195 Gm50488 ENSMUSG00000102097 Zbtb38 4930422M22Rik Mras ENSMUSG00000111258 Pccb Ephb1 Ryk Rab6b ENSMUSG00000085168 Tmem108 Cpne4 Gm29123 Abhd14b Abhd14a
Pcbp4 ENSMUSG00000088317 Dock3 ENSMUSG00000092963 6430571L13Rik Tmem115 Zmynd10 Gm20661 Amigo3 4930447F24Rik Lamb2 Wdr6 Prkar2a ENSMUSG00000098956 Cripto Gm42527 ENSMUSG00000089718 Crtap Trim71 Gm7780 Osbpl10 Gm16142 ENSMUSG00000080848 Rbms3 Gm17396
Gm45897 Itga9 Xylb Gm49427 Gm47050 Myrip ENSMUSG00000111533 Gm34425 Trak1 Ss18l2 Zbtb47 ENSMUSG00000097820 Ccdc13 Gask1a Snrk Ano10 ENSMUSG00000093598 Gm35454 Tcaim Limd1 Gm2774 ENSMUSG00000110834 Gm14380 Ppp1r3f Syp
Gpkow Praf2 Otud5 Gm10490 Hdac6 Gm6787 Wdr13 Ebp Xk Rpgr ENSMUSG00000080811 Cask Maoa Ndufb11 Rbm10 Cdk16 Usp11 Wdr44 Il13ra1 Pgrmc1 Gm15008 Zbtb33 Lamp2 Thoc2 Xiap
Ocrl Or5bh3 Mmgt1 Slc9a6 F9 Eola1 Tmem185a Mtm1 Cd99l2 Gm8501 Haus7 Naa10 Mecp2 Mir7091 ENSMUSG00000015290 Dkc1 Mpp1 Mtcp1 Brcc3 Cmc4 ENSMUSG00000088278 Tab3 Zfx ENSMUSG00000109459 Zc4h2
Las1l Ophn1 Efnb1 Slc7a3 Il2rg ENSMUSG00000092463 Med12 Zmym3 Rtl5 Pin4 Hdac8 Zcchc13 Uprt Gm22090 Magt1 Atp7a Tasl2 Diaph2 Tspan6 ENSMUSG00000084875 Nox1 Trmt2b Tmem35a Armcx1 ENSMUSG00000102207
Slc25a53 Rbm41 Dnaaf6 Nup62cl Mid2 Ammecr1 Maged2 Fgd1 Fam120c A230072E10Rik Iqsec2 Klf8 Ubqln2 Sat1 Prdx4 Ptchd1 Gm15156 ENSMUSG00000087505 Txlng Grpr Zrsr2 Piga Fancb Mospd2 Gpm6b
Ofd1 Trappc2 Rab9 Gm15261 ENSMUSG00000086695 Asmt Kdm5d Ddx3y
